regulation of keratinocyte proliferation
Macaca mulatta, Gene Ontology annotations

Any process that modulates the rate, frequency or extent of keratinocyte proliferation. Keratinocyte proliferation is the multiplication or reproduction of keratinocytes, resulting in the expansion of a cell population.

Identifier: GO:0010837
Parent terms: is a regulation of epithelial cell proliferation
Regulates: regulates keratinocyte proliferation
Child terms with annotated genes: positive regulation of keratinocyte proliferation (10); negative regulation of keratinocyte proliferation (6)
Aspect: biological process
Evidence codes: IEA electronic annotation

Genes annotated directly: involved in, IEA (6):
OVOL2 OVOL3 PRKD1 SRSF6 ZFP36 ZFP36L1

Further genes annotated to more specific terms (16):
CDH3 EXTL3 FGF10 FGF7 FGFR2 KLF9 LOC716890 MDK MED1 NOTCH2 PTPRK SNAI2 STXBP4 TGM1 VDR YAP1
